Disease: Liver Cirrhosis
Species: Homo sapiens
Database: DisGeNET, all sources
UMLS: C0023890
Class: Disease or Syndrome

Score 0.3 or more (104):
NFE2L2, AGT, FLT1, MMP2, ALAD, FBN1, ATP7B, ALB, F2, HGF, IFNA1, IL6, LGALS3BP, SERPINA1, REN, TGFB1, VEGFA, CD14, CTNNB1, ABCB4, CCN2, FGF2, KRT8, KRT18, SPP1,
F3, IGFBP1, VIM, VTN, COL1A1, CYP1A2, F5, FGF7, FGFR2, GC, LUM, CCL2, AHR, SERPING1, CNR1, CNR2, COL1A2, COL3A1, CP, F2R, HSD11B2, LOXL1, NPC1, PLAU, PTEN,
STAT1, THBS1, RGN, MIR215, MIR29C, MIR30B, MIR885, A2M, ACTA2, ADRA1A, ARNT, ARRB1, C1QB, SERPINA6, SERPINH1, CD9, CHRM3, COL5A2, CYBA, CYP27A1, DHCR7, HDAC2, IGFBP2, JUND, LAMC2,
LGALS1, LOX, SMAD3, NPPA, PCOLCE, PLOD2, SPARC, TGFBR1, TLR4, TNFRSF1B, TAGLN2, SLC22A8, SLC17A2, PEMT, BAMBI, SLC13A4, TRPM7, SLC30A10, UNC93B1, TMEM67, CYP2R1, COMMD1, ANKS6, MIR30C2, MIR302C,
MIR376C, MIR503, MIR942, MIR764

Score 0.1 to 0.3 (60):
MIR21, GSTM1, FAH, DNMT1, MMP1, EDN1, ELN, LBP, NOS3, SPINT1, FGF19, MIR145, NQO1, PDIA3, PDGFB, PTN, WDR35, CYGB, EGR1, GCLC, KLKB1, MUC2, RGS2, AKAP12, NR1H4,
RAD50, PDGFD, PNPLA3, RNF7, MERTK, AFP, ALDH2, CDKN2A, COL13A1, CRP, CYP2E1, FBL, FDFT1, GPT, GSTP1, HFE, HLA-DRB1, IFNA13, IFNG, IGF1, IL10, CCL4, TFAM, TNF, TP53,
VWF, FARSB, SLC17A5, GOLM1, GLT8D2, CRACR2A, DDX60L, EHBP1L1, IFNL3, MIR122

Score below 0.1, mostly text-mined (1018):
IL17A PAEP TERT ABCB11 TM6SF2 ADH1C CAV1 CST3 EGF CXCL8 STAT3 TLR2 SOCS1 ADH1B HP IGF2 IL18 PTGS2 RASSF1 RETN RBM45 ACTB AVP CYP3A4 ACE
IL1B LCN2 MBL2 MTHFR SLC10A1 SLC25A1 THPO ADIPOQ HAMP CYP2C19 ESR1 GABPA HMOX1 IFNA2 CXCL10 LEP LIPA MPO PHKG2 PPARG DDI2 CCL4L2 AKR1A1 ADAMTS13 MMRN1
NOD2 MBOAT7 GGTLC1 CCL4L1 LOC102724197 H3P10 ADRB2 APOE FAS CASP1 CHI3L1 COX8A CYP1A1 FN1 GGT1 GPC3 GLS HIF1A HLA-DQA1 HSPA5 IL1RN IL4 MDM2 MMP9 MT-CO2
SERPINE1 PCNA PON1 SOD2 TGFA TIMP1 VDR VIPR1 PROM1 FGF21 MIR221 GGTLC5P GGTLC3 GGT2P GGTLC4P MTCO2P12 AGTR1 APC APOB AQP1 AQP2 BCHE OPN1SW BMP7 CD44
CLTC CYBB CYP2D6 DNMT3B EDNRA EDNRB FUT1 GCG MSTN GEM GFER GHR GSTT1 IFI27 IL2 KDR KIR3DL1 KRT19 MMP3 MMP7 MMP8 MMP13 MST1 NGF PRKN
PIK3CA PIK3CB PIK3CD PIK3CG PSMD9 RARRES2 SHBG SLC4A1 SMN1 SMN2 SPINK1 SST ADAM17 TERC THBD TIMP2 TLR3 TRIO VIP TNFSF10 PCSK7 ZNF267 ZNRD2 DCTN6 UTS2
CD274 TMED7 MUL1 HAVCR2 CBLL2 TICAM2 MIR146A MIR155 MIR223 MIR224 TMED7-TICAM2 LOC110806263 H3P23 AKT1 ALPP APOA1 STS AVPR2 BAGE BCL2 BCR BLVRA CAT RUNX3 CD34
CDKN1A CEACAM5 CKS2 CLU CPE CR1 CSF3 CYP2B6 DBP DCN DDX5 DLAT DNMT3A ATN1 E2F1 EGFR ENG EP300 EPHB2 EXTL3 F8 FCGR3A FCGR3B FGFR4 MTOR
GAPDH GH1 GLO1 GLP1R GLUL UTS2R GPX1 GRB2 CXCL1 GTF2H1 HNF4A PRMT1 HTR2A TNC IFNAR1 IGF2R IGFBP3 IL2RA IRF3 JAK2 LAIR1 LGALS3 MET MGMT CXCL9
NR3C2 MYC NAGLU SLC11A2 OSM OTC PECAM1 SERPINF1 PGF PLA2G2A PROX1 PTH PTX3 RAC1 SCN7A CCL5 CXCL11 SELP SELENOP SFRP2 SOX9 TALDO1 TAP1 TFPI TFR2
TFRC TNFAIP3 XRCC1 XRCC5 CXCR4 AXIN1 CAVIN2 AOC3 PDE5A BECN1 NR1I2 SQSTM1 SOCS3 DCLK1 XPR1 PPIG KL GDF15 DEPDC5 RAPGEF5 KEAP1 NAMPT SPRY2 KLF2 YAP1
KHDRBS1 TNFSF13B LYVE1 KLRK1 DKK1 SYNM DDAH1 SMUG1 NUP62 GCA NAAA GNMT HPGDS PYCARD NOX4 IL22 FOXP3 SOST DCTN4 GP6 TLR7 ISYNA1 NBAS GHRL ARID4B
UGT1A7 CHPT1 SLC12A9 AKR1B10 XPO4 ADIPOR2 EHMT1 DHDDS MINDY4 SYVN1 MUC16 AZIN2 MTFMT SLCO6A1 DDX53 BMPER IL27 COPD BTBD8 GADL1 HSD17B13 ARSH GSTK1 SMIM1 MIRLET7C
MIR106B MIR125A MIR148A MIR17 MIR182 MIR196A2 MIR199A1 MIR199A2 MIR203A MIR22 MIR222 MIR27A MIR29A MIR34A MIR338 HYCC1 POTEF ZGLP1 LINC01672 KLRC4-KLRK1 TP53COR1 AADAC AAVS1 ABO ACHE
ACVRL1 ACYP2 ADAR ADARB1 ADH5 ADRB3 AFM AGA AGRP JAG1 ABCD1 ALDOB ALOX5 ALPI ANGPT1 ANGPT2 ANXA2 ANXA5 AOX1 APEX1 BIRC3 BIRC5 APOH APRT AR
ARRB2 SERPINC1 ATD ATHS ATIC AZGP1 AZU1 BCL3 BDNF CFB PRDM1 BMP1 BPI BSG KLF9 VPS51 CA9 DDR1 CALR CASP3 CASR FLVCR2 CD1D CD5L TNFRSF8
CD36 ENTPD1 CD47 CD63 CD68 CD69 CDK1 CDH1 CDH11 CDH13 CDK5 CDKN1B CDKN2B CDKN3 CDO1 CEBPA CEACAM3 CEACAM7 CEACAM8 CISH CKS1B CMD1B CCR5 ABCC2 COMP
KLF6 CPB1 CLDN3 CPT1A CRH CSF1 CSN3 CSTB CTAG1B CTLA4 CTSL CX3CR1 CYP2A6 CYP3A7 CYP4A11 CYP17A1 CYP19A1 CYP27B1 DGKB DCC DECR1 DGUOK DMBT1 DMRT1 DNASE1
DPP4 SLC26A3 TYMP EIF2S1 EIF2S3 ELAVL2 ENO1 EPAS1 ERBB2 ETV3 FABP4 FAP FBN2 FCN1 FCN2 FDX1 FHIT FHL2 FOXC2 FOXO3 FMOD FOLH1 NR5A2 GAST GALT
GCDH GCK GDF2 GIP GLB1 GLI1 GLI2 GNB3 GNRH1 GRIN2A GRIN2B CXCL2 GSK3B GSN GSTA1 GSTM2 HABP2 HARS1 HDAC1 HDLBP HEXB CFHR1 HGFAC HIC1 UBE2K
HK3 HLA-A HLA-C HLA-DMA HLA-DPB1 HLA-DQB1 HLA-DRB3 HMBS HMGB3 HMGCS2 HOXA10 HPD HPX HSF4 HSPA4 HSPA8 HSPA9 HSPG2 NDST1 HTR7 IAPP ICAM1 IFNAR2 IGF1R JCHAIN
IL1A IL1R1 CXCR1 IL9 IL10RA TNFRSF9 IDO1 INS INSRR IRF1 IRF5 IRF7 IRS1 ISG20 ITGA2B ITGAM ITGB1 ITK ITPA KCNJ5 KIR2DS4 KNG1 KIF11 LAG3 LALBA
STMN1 LDLR LIF LIG4 LMNB1 LTA CYP4F3 EPCAM MARCKS SMAD1 SMAD4 MAS1 MAT1A MAT2A MATN2 MCAM MCC MCM2 MEF2A MFAP1 MFGE8 MIF ATXN3 MLN MMP14
MPV17 MSH2 MSMB MSX2 MTAP MTTP MTR NCAM1 NELL1 NFATC1 NFE2 NFKBIA NGFR GNE NME1 NOS1 NOS2 NPY NOTCH3 NOTCH4 CCN3 NPM1 NPPB NT5E NUP98
OAS1 OATP1 TNFRSF11B OPRD1 PC PDCD1 PDE4A PDE1B PDGFRA PDK1 ENPP2 ATP8B1 ABCB1 PHB1 PHEX PIGR PIN1 PLA2G1B PLA2G4A PLG PLXNA2 PRRX1 POMC PPP2CA PRKAA1
PRKAA2 PRKAB1 MAPK1 MAPK8 PRL PRLR PROC PROS1 KLK10 PSG2 PSMC5 PSMD10 PTBP1 PTGDS QSOX1 RAB27A RARB RASGRF2 RB1 RBP1 RBP4 RELA RNH1 RNU1-4 RPS27A
RRM2 S100A9 SAA1 SAA2 TSPAN31 SERPINB3 CCL14 CXCL5 SDC1 CXCL12 SFRP1 SFRP5 SRSF3 SRSF5 ST6GAL1 SKP2 SLC2A4 SLC6A3 SLC11A1 SLPI SMARCA1 SMARCA2 SMARCA4 SIGLEC1 SNCA
SNCG SOD1 SOX1 SPTBN1 SRC SRY SSTR2 ST14 STAT4 SYK SYT1 TALDO1P1 TAP2 TAT TAFAZZIN HNF1A CRIPTO CRIPTO3 TEK TEP1 TF TGFBI TGM2 THBS4 THY1
KLF10 TIMP3 TLR5 TM7SF2 TNFRSF1A TP73 TPMT TPO HSP90B1 TRAF6 TRH TSC1 TSC2 TTR TYR UCP2 UMOD UQCRFS1 USF2 VCAM1 VEGFC TRPV1 WNT2 YWHAZ ZKSCAN1
ZNF148 MANF ST8SIA4 NR4A3 ADAM12 AXIN2 PLA2G6 NR0B2 SMARCA5 DGKE NUMB GPAA1 RIPK1 TNFRSF6B IQGAP1 NRP2 NRP1 DLEU2 APLN SPHK1 EIF2S2 CCNA1 P4HA2 HSPB3 ARTN
ARHGEF1 HGS FIBP AURKB CYTH2 CD163 SLIT2 LHX2 GSTO1 AIM2 GGPS1 CIRSR MACROH2A1 KLK4 SKIC3 PPIP5K1 HERPUD1 HEPH MFN2 NR1D2 TANK ABCB6 ENAM FAM13A EIF1
CALCOCO2 SPRY1 DENND4A CDK2AP2 MARCHF6 PIAS3 IFITM3 GPNMB FST VAT1 CIB1 NPC2 IGF2BP2 CXCR6 OGA PPP1R13L CCL27 SUB1 RALBP1 KCNQ1OT1 COPS5 SLC27A5 ADRM1 ESM1 RPP14
ZWINT WIF1 AKAP13 VASH1 MLXIP SIRT2 PAXIP1 NT5C2 NCOA6 SETD1B KIF1B MCF2L2 TBC1D9 SULF1 NUP210 SIRT3 SIRT1 ANGPTL2 CABIN1 SRRM2 GSPT2 WWTR1 SH2B1 CHMP2B ATRNL1
CNTNAP2 PTPN22 USP21 NOX1 FOXP1 DKK3 PDLIM3 RBMS3 HTRA2 LAMTOR2 MYLIP TRPM5 ICOS RMC1 NENF SLC40A1 SOCS7 MBL3P DERL2 GMNN ADIPOR1 ANGPTL4 JPT1 MARCHF2 THEM6
PLA1A TRPV2 EVL AZIN1 SF3B6 DNAJB11 CD244 IL17D TLR9 NANS PINX1 ATG16L1 PIWIL2 NAT10 STEAP3 NUDT15 HES6 UBE2Q1 TRMU TENM3 ALLC PAG1 MYDGF CCL28 PNO1
TWSG1 PDSS2 RTN4 AICDA MAVS SEMA6A KLHL1 CIP2A ZNF410 CXCL16 SCAF1 IL21 GER SH2D4A GOLPH3 VSIR HHIP GORASP1 SMURF2 WNK1 GATM FSD1 MMEL1 BIRC7 TIPE2
CYBRD1 DENND2D ASRGL1 CPEB4 WNT10A PDCD1LG2 COL18A1 SHARPIN ARHGAP24 NUF2 BCL2L12 FSD1L IMMP2L TMPRSS13 MAGT1 SARNP MAK16 TRIM63 GPT2 FOXD2-AS1 LMLN UNC5A BOC SFXN1 CAVIN3
IL17F NLRP3 NOSTRIN CTHRC1 CLNK DCD GRDX SPPL3 RXFP2 OSCP1 VPS37A CKS1BP7 HT OR2AG1 TMC4 RNF187 PLB1 FOLH1B MARCHF8 CTAG1A BCL6B HSPA12A ASPM ADGRF1 NEAT1
CAVIN1 CTBP1-AS ABCB5 NANOS1 NANOS3 MACC1 ZNF699 ENHO SERPINA13P GUCY2EP MIR101-1 MIR126 MIR130B MIR139 MIR141 MIR142 MIR150 MIR18A MIR192 MIR195 MIR196A1 MIR199B MIR20A MIR210 MIR214
MIR219A1 MIR23B MIR24-1 MIR30A MIR96 MIR17HG MIR331 MIR423 MIR499A SFTPA1 MIR545 MSMP MIR571 MIR652 KRT8P3 HULC CCR2 HAR1B MIR454 RNA28SN5 HOTAIR MIR744 MIR873 MIR943 SYCE1L
MIR1247 MIR1304 FTX HOTTIP MIR3677 MIR3648-1 MIR3667 SNHG18 GAS5-AS1 CCAT1 MINCR MICA ERVW-4 LINC-ROR IFNL4 LARP1BP2 RNU6-392P H3P8
